GO term: cytoplasm to vacuole targeting by the Cvt pathway
Species: Candida tropicalis MYA-3404
Database: Gene Ontology annotations
Description: A cytoplasm to vacuole targeting pathway that uses machinery common with autophagy. The Cvt vesicle is formed when the receptor protein, Atg19, binds to the complexes of the target protein (aminopeptidase or alpha-mannosidase homododecamers), forming the Cvt complex. Atg11 binds to Atg9 and transports the Cvt complex to the pre-autophagosome (PAS). The phagophore membrane expands around the Cvt complex (excluding bulk cytoplasm) forming the Cvt vesicle. This pathway is mostly observed in yeast.
Identifier: GO:0032258
Parent terms: is a protein targeting to vacuole; is a process utilizing autophagic mechanism
Aspect: biological process
Evidence codes: IEA electronic annotation

Genes annotated directly (2):
- ATG9 (autophagy protein): acts upstream of or within, IEA
- SPO72 (Spo72p): acts upstream of or within, IEA
